Organism: Danio rerio
Source: FishEnrichr library Anatomy GeneRIF Predicted zscore
Set type: genes predicted for the term from their co-expression with genes already linked to it

Genes (31):
- adcyap1b (adenylate cyclase activating polypeptide 1b)
- appa (amyloid beta precursor protein a)
- appb (amyloid beta precursor protein b)
- asic4a (acid sensing ion channel subunit family member 4a)
- bhlhe22 (basic helix-loop-helix family, member e22)
- chn1 (chimerin 1)
- crhb (corticotropin releasing hormone b)
- dpysl3 (dihydropyrimidinase like 3)
- fabp7a (fatty acid binding protein 7, brain, a)
- fez1 (fasciculation and elongation protein zeta 1 (zygin I))
- gap43 (growth associated protein 43)
- get1 (guided entry of tail-anchored proteins factor 1)
- gja1b (gap junction protein alpha 1b)
- gpia (glucose-6-phosphate isomerase a)
- kif3a (kinesin family member 3A)
- lurap1 (leucine rich adaptor protein 1)
- map1b (microtubule-associated protein 1B)
- npy (neuropeptide Y)
- nxph1 (neurexophilin 1)
- pax7a (paired box 7a)
- phox2bb (paired like homeobox 2Bb)
- rac3b (Rac family small GTPase 3b)
- s100b (S100 calcium binding protein, beta (neural))
- scn1bb (sodium channel, voltage-gated, type I, beta b)
- shox2 (shox homeobox 2)
- stmn2b (stathmin 2b)
- stmn4 (stathmin-like 4)
- tcf7l2 (transcription factor 7 like 2)
- ucn1 (urocortin 1)
- urp2 (urotensin II-related peptide)
- zic2a (zic family member 2 (odd-paired homolog, Drosophila), a)

Gene list: sensory canal
